Organism: Homo sapiens
Source: Gene Ontology annotations
Aspect: biological process
Evidence codes: IDA direct assay; IMP mutant phenotype

Genes annotated directly (3):
- NACC2 (NACC family member 2): involved in, IDA PMID:22926524
- RPS3 (ribosomal protein S3): involved in, IMP PMID:22510408
- FBH1 (F-box DNA helicase 1): acts upstream of or within, IMP PMID:23361013

Further genes annotated to more specific terms (1):
RPL26

GO term: positive regulation of intrinsic apoptotic signaling pathway in response to DNA damage
Any process that activates or increases the frequency, rate or extent of intrinsic apoptotic signaling pathway in response to DNA damage.
Identifier: GO:1902231
Synonyms: up regulation of intrinsic apoptotic signaling pathway in response to DNA damage; up-regulation of intrinsic apoptotic signaling pathway in response to DNA damage; upregulation of intrinsic apoptotic signaling pathway in response to DNA damage
Parent terms: is a regulation of intrinsic apoptotic signaling pathway in response to DNA damage; is a positive regulation of intrinsic apoptotic signaling pathway
Regulates: positively regulates intrinsic apoptotic signaling pathway in response to DNA damage
Child terms with annotated genes: positive regulation of intrinsic apoptotic signaling pathway in response to DNA damage by p53 class mediator (1)
